Set: serotonin receptor activity (GO:0099589)
Species: Caenorhabditis elegans
Database: WormEnrichr library Coexpression Predicted GO Molecular Function 2018
Set type: genes predicted for the term from their co-expression with genes already linked to it

Genes (200):
aat-5, abts-3, acc-4, acr-12, acr-19, acr-2, aex-3, aex-6, amt-2, amt-3, arrd-17, avr-14, C09G1.4, cal-4, camt-1, cat-1, ccb-1, ceh-17, cest-19, cha-1, che-7, cho-1, cka-2, ckk-1, ckr-2,
clip-1, cmk-1, cpna-4, cpna-5, daf-37, daf-38, dgk-1, dkf-2, dop-1, dop-2, dop-3, dop-5, dop-6, dyn-1, eat-4, egl-2, egl-21, egl-23, egl-3, egl-36, egl-47, exp-2, F10E7.9, F21D12.3, flp-1,
flp-11, flp-13, flp-18, flp-22, flp-7, flp-9, gar-1, gar-2, gar-3, gbb-1, gbb-2, glc-3, glr-1, glr-3, glr-5, gnrr-4, gpa-14, gpa-2, gpa-3, gpa-7, gpcp-1, H10E21.5, hif-1, ida-1, inx-1,
irk-1, irk-3, jnk-1, K11H12.9, kcc-2, kcnl-1, kcnl-2, kcnl-3, kcnl-4, kin-2, klp-4, klu-1, klu-2, kvs-1, kvs-2, kvs-3, lgc-30, lgc-37, lgc-38, lgc-39, lgc-4, lgc-41, lgc-46, lgc-50, lgc-56,
lgc-57, lgc-58, lin-14, lron-14, M03C11.1, marc-5, mec-1, mec-4, mec-7, mef-2, mgl-2, mgl-3, mod-1, nac-3, ncx-4, ncx-5, nhr-6, nmr-1, npr-1, npr-16, npr-18, npr-27, npr-28, npr-3, npr-4,
odr-10, odr-3, pag-3, pcdr-1, pde-1, pde-4, pdfr-1, pitp-1, plc-1, ptl-1, rab-3, rab-37, sad-1, saeg-1, sbt-1, scd-2, seb-3, ser-2, ser-3, ser-4, ser-7, shk-1, shl-1, shw-1, slo-1,
slo-2, snt-1, snt-3, snt-4, snt-5, snt-7, sta-1, sulp-1, syd-1, T04C9.1, tag-180, tax-6, tba-5, tbc-16, tbc-18, tbc-8, tig-2, tmc-1, tom-1, tpa-1, trk-1, trp-1, trp-2, twk-17, twk-29,
twk-39, twk-43, twk-7, twnk-1, tyra-2, tyra-3, ubc-17, ubc-21, unc-10, unc-103, unc-104, unc-13, unc-14, unc-18, unc-2, unc-25, unc-31, unc-36, unc-43, unc-47, unc-58, unc-7, unc-77, unc-80, unc-9
